cellular response to cortisone stimulus
Rattus norvegicus, Gene Ontology annotations

Any process that results in a change in state or activity of a cell (in terms of movement, secretion, enzyme production, gene expression, etc.) as a result of a cortisone stimulus. Cortisone is a natural glucocorticoid steroid hormone that is metabolically convertible to cortisol. Cortisone is synthesized from cholesterol in the cortex of the adrenal gland under the stimulation of adrenocorticotropin hormone (ACTH). The main physiological effect of cortisone is on carbohydrate metabolism; it can stimulate increased glucose release from the liver, increased liver glycogen synthesis, and decreased utilization of glucose by the tissues.

Identifier: GO:0071388
Parent terms: is a response to cortisone; is a cellular response to glucocorticoid stimulus; is a cellular response to alcohol; is a cellular response to ketone
Aspect: biological process
Evidence codes: IEP expression pattern

Genes annotated directly (2):
- Mir125a (microRNA 125a): involved in, IEP PMID:23045399
- Mir455 (microRNA 455): involved in, IEP PMID:23045399
